Tucker syndrome
Homo sapiens, Enrichr library Rare Diseases AutoRIF Gene Lists

Set type: genes associated with a disease
Resource: https://amp.pharm.mssm.edu/geneshot/

Genes (220):
LPA, UBE3A, CDH1, MTHFR, CBL, SHANK3, H2AX, BRCA1, TTPA, MC1R, C5, KCNA1, SOX9, TCOF1, CDK6, KCNJ2, CCK, FRY, MSX1, PRL, TG, MUC2, CASP8, SCN5A, IL1RAPL1,
NPL, KL, CD4, NGF, PARN, CDA, FH, NRXN1, EIF2AK3, KCNJ16, CD8A, ERCC2, MUC6, CDK4, FGFR3, CRK, SELL, DKC1, MUC5B, PGLS, NDUFAF6, GALE, TNF, IGFBP3, WASL,
RO60, SDHD, TBX1, MAK, CYP3A5, FOXP3, TP53BP2, DNMT1, SDHB, HBA1, PET100, NODAL, FZD7, POLI, PAH, DCX, XRCC1, GRIK2, MUTYH, EIF4EBP3, CXCR4, CASP3, MOS, CFI, SHH,
ARC, CYP3A4, SPRY4, RTEL1, FREM2, KY, NBN, TLR4, MUC5AC, NONO, CYP2B6, EDA, PTGS1, POMC, RECQL4, FGF10, DCN, FOXP1, POLL, CHD7, GCGR, IRF6, KCNJ1, PMS2, ACD,
PAFAH1B1, MECP2, CYP2D6, PAX5, PRKN, TRNT1, CHAD, KRAS, TERT, MBP, RHO, NAV1, BRAF, CDKN2B, PRODH, PGP, CASP9, CD34, HAL, ADORA1, PALM, YWHAE, CYP1A2, FLNC, PAM,
APAF1, SFPQ, ACR, AGA, MTOR, FMR1, WT1, BMPR2, LIG3, VHL, DOLK, CDKN2A, SSB, SMAD2, TPSAB1, TWIST1, EIF2B2, CDC45, BRCA2, CASTOR3P, FLVCR2, CFLAR, EIF4E3, SARS1, DSP,
TP53, SCT, TERF2, BTK, NES, PAX9, CCS, MYH8, UBE2A, KIT, C2, PITX2, DCT, BHLHA9, MTFMT, ARID1B, SST, FXR1, CD14, PTGS2, CD36, FGF7, SACS, BGN, CASP10,
CD163, KCNQ1, ITCH, ATM, SPRY2, HLA-A, TPP1, CFTR, RARS1, PTPRD, IRS1, PCNA, ABCC9, CRP, MLH1, MSH6, CDKN1C, KCNJ10, MEF2C, MARCO, MSH2, FGFR2, TINF2, CPZ, RET,
SURF1, ARG1, CDX2, CD69, GPI, KCNE1, IFNG, ROR2, PI4KA, TAT, INA, TRH, APOA5, ACE, AXIN2, ABR, MSC, STXBP1, SQSTM1, FXR2
